Disease: retinitis pigmentosa 33
Species: Xenopus laevis
Database: Alliance of Genome Resources disease annotations
Description: A retinitis pigmentosa that has material basis in mutation in the SNRNP200 gene on chromosome 2q11.
Identifier: DOID:0110366
Synonyms: RP33; SNRNP200-RELATED CONDITION; SNRNP200-RELATED DISORDERS; SNRNP200-RELATED DOMINANT RETINOPATHY
Parent terms: is a autosomal dominant disease; is a retinitis pigmentosa
Evidence codes: IEA electronic annotation

Associated genes (2):
- snrnp200.L (small nuclear ribonucleoprotein, U5 200kDa subunit L homeolog): implicated via orthology, IEA based on SNRNP200 (Hsa)
- snrnp200.S (small nuclear ribonucleoprotein, U5 200kDa subunit S homeolog): implicated via orthology, IEA based on SNRNP200 (Hsa)
